Pexophagy
Homo sapiens, Harmonizome dataset Reactome Pathways 2024

Link: https://reactome.org/PathwayBrowser/#/R-HSA-9664873
Set type: pathway
Association: protein-pathway associations from curated pathways
Measurement: association by literature curation

Genes (10):
- ATM (ATM serine/threonine kinase)
- MAP1LC3B (microtubule associated protein 1 light chain 3 beta)
- NBR1 (NBR1 autophagy cargo receptor)
- PEX5 (peroxisomal biogenesis factor 5)
- RPS27A (ribosomal protein S27a)
- SQSTM1 (sequestosome 1)
- UBA52 (ubiquitin A-52 residue ribosomal protein fusion product 1)
- UBB (ubiquitin B)
- UBC (ubiquitin C)
- USP30 (ubiquitin specific peptidase 30)
